# skeletal muscle thin filament assembly (GO:0030240)

Organism: Danio rerio
Source: FishEnrichr library GO Biological Process 2018
Set type: genes annotated to a Gene Ontology biological process

Genes (24):
- alpk3a (alpha kinase 3a)
- hmcn2 (hemicentin 2)
- hsp90aa1
- igfn1
- lmod3 (leiomodin 3 (fetal))
- mybpc1 (myosin binding protein C1)
- mybpc2a (myosin binding protein Ca)
- mybpc2b (myosin binding protein Cb)
- mybpc3 (myosin binding protein C3)
- mybpha (myosin binding protein Ha)
- mybphb (myosin binding protein Hb)
- mylka (myosin, light chain kinase a)
- mylkb (myosin light chain kinase b)
- myom1a (myomesin 1a (skelemin))
- myom1b (myomesin 1b)
- myom2a (myomesin 2a)
- myom2b (myomesin 2b)
- myom3 (myomesin 3)
- obsl1a (obscurin like cytoskeletal adaptor 1a)
- obsl1b (obscurin like cytoskeletal adaptor 1b)
- smyd1a (SET and MYND domain containing 1a)
- smyd1b (SET and MYND domain containing 1b)
- smyhc1 (slow myosin heavy chain 1)
- ttn.2 (titin, tandem duplicate 2)
